GO term: ATP-activated inward rectifier potassium channel activity
Species: Canis lupus familiaris
Database: Gene Ontology annotations
Description: Enables the transmembrane transfer of a potassium ion by an inwardly-rectifying voltage-gated channel, where the inward rectification is due to a voltage-dependent block of the channel pore by ATP. An inwardly rectifying current-voltage relation is one where at any given driving force the inward flow of K+ ions exceeds the outward flow for the opposite driving force.
Identifier: GO:0015272
Parent terms: is a inward rectifier potassium channel activity
Aspect: molecular function
Evidence codes: IEA electronic annotation

Genes annotated directly (3):
- KCNJ8 (potassium inwardly rectifying channel subfamily J member 8): enables, IEA
- KCNJ1 (potassium inwardly rectifying channel subfamily J member 1): enables, IEA
- KCNJ11 (potassium inwardly rectifying channel subfamily J member 11): enables, IEA
